Organism: Homo sapiens
Source: miEAA, miRTarBase mature

microRNAs (10):
- hsa-miR-1225-3p
- hsa-miR-1233-3p
- hsa-miR-3689d
- hsa-miR-6134
- hsa-miR-665
- hsa-miR-6807-5p
- hsa-miR-6840-3p
- hsa-miR-6851-5p
- hsa-miR-6880-5p
- hsa-miR-7847-3p

microRNA set: PROM2
